Organism: Bos taurus
Source: Gene Ontology annotations
Aspect: biological process
Evidence codes: IEA electronic annotation

Genes annotated directly (2):
- DPYD (dihydropyrimidine dehydrogenase): involved in, IEA
- UPB1 (beta-ureidopropionase 1): involved in, IEA

GO term: beta-alanine biosynthetic process
The chemical reactions and pathways resulting in the formation of beta-alanine (3-aminopropanoic acid), an achiral amino acid and an isomer of alanine. It occurs free (e.g. in brain) and in combination (e.g. in pantothenate) but it is not a constituent of proteins.
Identifier: GO:0019483
Synonyms: beta-alanine anabolism; beta-alanine biosynthesis; beta-alanine formation; beta-alanine synthesis
Parent terms: is a amino acid biosynthetic process; is a non-proteinogenic amino acid biosynthetic process
